PLSCR2 (Homo sapiens): relations recorded in MSigDB transcription factor motif sets

PLSCR2 has its expression controlled by POU2F1; TEAD1.